# axonemal central apparatus assembly

Organism: Danio rerio
Source: Gene Ontology annotations
Aspect: biological process
Evidence codes: ISS sequence or structural similarity

The aggregation, arrangement and bonding together of a set of components to form an axonemal central apparatus.

Genes annotated directly (1):
- rsph9 (radial spoke head component 9): involved in, ISS

Identifier: GO:1904158
Synonyms: axonemal central apparatus formation
Parent terms: is a cellular component assembly; part of axoneme assembly
